Organism: Homo sapiens
Source: MSigDB 2026.2.Hs, BioCarta pathways

Members (21):
NFKB1, TRAF6, IKBKB, IL1R1, IL1A, TRADD, RIPK1, FADD, CHUK, TAB1, TNFRSF1B, TNFAIP3, TNF, MAP3K1, TNFRSF1A, MYD88, NFKBIA, MAP3K7, RELA, IKBKG, MAP3K14

Set: BIOCARTA_NFKB_PATHWAY
NF-kB Signaling Pathway. Nuclear factor kB (NF-kB) is a nuclear transcription factor that regulates expression of a large number of genes that are critical for the regulation of apoptosis, viral replication, tumorigenesis, inflammation, and various autoimmune diseases. The activation of NF-kB is thought to be part of a stress response as it is activated by a variety of stimuli that include growth factors, cytokines, lymphokines, UV, pharmacological agents, and stress. In its inactive form, NF-kB is sequestered in the cytoplasm, bound by members of the IkB family of inhibitor proteins, which include IkBa, IkBb, IkBg, and IkBe. The various stimuli that activate NF-kB cause phosphorylation of IkB, which is followed by its ubiquitination and subsequent degradation. This results in the exposure of the nuclear localization signals (NLS) on NF-kB subunits and the subsequent translocation of the molecule to the nucleus. In the nucleus, NF-kB binds with a consensus sequence (5'GGGACTTTCC-3') of various genes and thus activates their transcription. IkB proteins are phosphorylated by IkB kinase complex consisting of at least three proteins; IKK1/IKKa, IKK2/IKKb, and IKK3/IKKg. These enzymes phosphorylate IkB leading to its ubiquitination and degradation. Tumor necrosis factor (TNF) which is the best-studied activator binds to its receptor and recruits a protein called TNF receptor death domain (TRADD). TRADD binds to the TNF receptor-associated factor 2 (TRAF-2) that recruits NF-kB-inducible kinase (NIK). Both IKK1 and IKK2 have canonical sequences that can be phosphorylated by the MAP kinase NIK/MEKK1 and both kinases can independently phosphorylate IkBa or IkBb. TRAF-2 also interacts with A20, a zinc finger protein whose expression is induced by agents that activate NF-kB. A20 functions to block TRAF2-mediated NF-kB activation. A20 also inhibits TNF and IL-1 induced activation of NF-kB suggesting that it may act as a general inhibitor of NF-kB activation.
